# Muscle

Organism: Mus musculus
Source: miEAA, TransmiR Tissues precursor

microRNAs (688):
mmu-mir-344d-1, mmu-mir-29c, mmu-mir-6955, mmu-mir-7084, mmu-mir-7016, mmu-mir-1964, mmu-mir-7076, mmu-mir-346, mmu-mir-7052, mmu-mir-3074-2, mmu-mir-12193, mmu-mir-7039, mmu-mir-7048, mmu-mir-7665, mmu-mir-1224, mmu-mir-7026, mmu-mir-92a-1, mmu-mir-6946, mmu-mir-8101, mmu-mir-3572, mmu-mir-5130, mmu-mir-6949, mmu-mir-3473g, mmu-mir-6340, mmu-mir-7687,
mmu-mir-7025, mmu-mir-1947, mmu-mir-151, mmu-mir-6935, mmu-mir-6394, mmu-mir-363, mmu-mir-147, mmu-mir-6990, mmu-mir-6241, mmu-mir-7013, mmu-mir-3092, mmu-mir-449a, mmu-mir-7662, mmu-mir-6537, mmu-mir-12192, mmu-mir-212, mmu-mir-499, mmu-mir-195a, mmu-mir-132, mmu-mir-6997, mmu-mir-466f-4, mmu-mir-6947, mmu-mir-7082, mmu-mir-326, mmu-mir-19b-1,
mmu-mir-7077, mmu-mir-3535, mmu-mir-8108, mmu-mir-7034, mmu-mir-20b, mmu-mir-1943, mmu-mir-6398, mmu-mir-3962, mmu-mir-12202, mmu-mir-7031, mmu-mir-6898, mmu-mir-1271, mmu-mir-7081, mmu-mir-6976, mmu-mir-219c, mmu-mir-146b, mmu-mir-688, mmu-mir-208b, mmu-mir-148a, mmu-mir-7057, mmu-mir-1249, mmu-mir-6409, mmu-mir-7667, mmu-mir-1893, mmu-mir-5123,
mmu-mir-139, mmu-mir-133a-2, mmu-mir-196a-1, mmu-mir-92b, mmu-mir-3065, mmu-mir-204, mmu-mir-107, mmu-mir-7220, mmu-mir-19a, mmu-mir-378a, mmu-mir-5107, mmu-mir-128-2, mmu-mir-7043, mmu-mir-692-1, mmu-mir-7068, mmu-mir-1953, mmu-mir-7067, mmu-mir-129-2, mmu-mir-497b, mmu-mir-12191, mmu-mir-3091, mmu-mir-6951, mmu-mir-1945, mmu-mir-7011, mmu-mir-5625,
mmu-mir-6927, mmu-mir-7a-2, mmu-mir-6961, mmu-mir-343, mmu-mir-6925, mmu-mir-322, mmu-mir-1967, mmu-mir-1a-2, mmu-mir-1199, mmu-mir-6516, mmu-mir-615, mmu-mir-7051, mmu-mir-1941, mmu-mir-6978, mmu-mir-6984, mmu-mir-12205, mmu-mir-692-3, mmu-mir-876, mmu-mir-7231, mmu-mir-7053, mmu-mir-1192, mmu-mir-7669, mmu-mir-99a, mmu-mir-23a, mmu-mir-423,
mmu-mir-135b, mmu-mir-203, mmu-mir-12187, mmu-mir-1929, mmu-mir-7064, mmu-mir-6406, mmu-mir-7002, mmu-mir-191, mmu-mir-7091, mmu-mir-30e, mmu-mir-6993, mmu-mir-697, mmu-mir-5709, mmu-mir-12196, mmu-mir-7014, mmu-mir-761, mmu-mir-3068, mmu-mir-6374, mmu-mir-6391, mmu-mir-6359, mmu-mir-8119, mmu-mir-5131, mmu-mir-344e, mmu-mir-1894, mmu-mir-7017,
mmu-mir-6975, mmu-mir-25, mmu-mir-20a, mmu-mir-6977, mmu-mir-1298, mmu-mir-6539, mmu-mir-23b, mmu-mir-6926, mmu-mir-7074, mmu-mir-17, mmu-let-7c-2, mmu-mir-6963, mmu-mir-693, mmu-mir-6715, mmu-mir-497a, mmu-mir-7019, mmu-mir-6929, mmu-mir-698, mmu-mir-7035, mmu-mir-3099, mmu-mir-1306, mmu-mir-101c, mmu-mir-709, mmu-mir-1958, mmu-mir-101a,
mmu-mir-5100, mmu-mir-1905, mmu-mir-6942, mmu-mir-7036a, mmu-mir-7648, mmu-mir-7224, mmu-mir-361, mmu-mir-6991, mmu-mir-449b, mmu-mir-8091, mmu-mir-3084-1, mmu-mir-5621, mmu-mir-7655, mmu-mir-6921, mmu-mir-6916, mmu-mir-3089, mmu-mir-3971, mmu-mir-704, mmu-mir-3109, mmu-mir-5617, mmu-mir-5118, mmu-mir-6896, mmu-mir-6907, mmu-mir-1931, mmu-mir-122b,
mmu-mir-7650, mmu-mir-7042, mmu-mir-6970, mmu-mir-486a, mmu-mir-8099-1, mmu-mir-9769, mmu-mir-6931, mmu-mir-7676-2, mmu-mir-3098, mmu-mir-28a, mmu-mir-1962, mmu-mir-3100, mmu-mir-22, mmu-mir-125b-2, mmu-mir-192, mmu-mir-6952, mmu-mir-3077, mmu-mir-6960, mmu-mir-1933, mmu-mir-12198, mmu-mir-1938, mmu-mir-7653, mmu-mir-705, mmu-mir-7660, mmu-mir-7646,
mmu-mir-7219, mmu-mir-3058, mmu-mir-214, mmu-mir-5624, mmu-mir-7654, mmu-mir-6994, mmu-mir-6901, mmu-mir-30d, mmu-mir-3471-1, mmu-mir-3088, mmu-mir-12181, mmu-mir-3067, mmu-mir-8095, mmu-mir-129b, mmu-mir-7089, mmu-mir-29b-2, mmu-mir-12194, mmu-mir-718, mmu-mir-206, mmu-mir-1843b, mmu-let-7a-2, mmu-mir-7038, mmu-mir-3473a, mmu-mir-296, mmu-mir-7093,
mmu-mir-340, mmu-mir-181c, mmu-mir-6930, mmu-mir-6911, mmu-mir-3075, mmu-mir-6980, mmu-mir-1946a, mmu-mir-719, mmu-mir-7027, mmu-mir-7032, mmu-mir-6399, mmu-mir-7116, mmu-mir-3082, mmu-mir-6982, mmu-mir-6897, mmu-mir-27a, mmu-mir-6236, mmu-mir-8092, mmu-mir-1930, mmu-mir-652, mmu-mir-6959, mmu-mir-7075, mmu-mir-3084-2, mmu-mir-7073, mmu-mir-5622,
mmu-mir-6981, mmu-mir-7036b, mmu-mir-148b, mmu-mir-100, mmu-mir-7674, mmu-mir-3967, mmu-mir-24-2, mmu-mir-1960, mmu-mir-124-3, mmu-mir-5113, mmu-mir-3076, mmu-mir-1982, mmu-mir-5125, mmu-mir-301a, mmu-mir-3569, mmu-mir-677, mmu-mir-1968, mmu-mir-5114, mmu-mir-6967-1, mmu-mir-12201, mmu-mir-1892, mmu-mir-7647, mmu-mir-6973b, mmu-mir-21a, mmu-mir-7066,
mmu-mir-7118, mmu-mir-344d-3, mmu-mir-5135, mmu-mir-6899, mmu-mir-128-1, mmu-mir-7006, mmu-mir-5133, mmu-mir-449c, mmu-mir-350, mmu-mir-7213, mmu-mir-3473c, mmu-mir-24-1, mmu-mir-6418, mmu-mir-3106, mmu-mir-5122, mmu-mir-7119, mmu-mir-19b-2, mmu-mir-7004, mmu-mir-877, mmu-mir-7236, mmu-mir-7666, mmu-mir-6347, mmu-mir-18a, mmu-mir-1668, mmu-mir-5046,
mmu-mir-3060, mmu-mir-26a-1, mmu-mir-6922, mmu-mir-7237, mmu-mir-6965, mmu-mir-7225, mmu-mir-7652, mmu-mir-351, mmu-mir-1898, mmu-mir-344h-2, mmu-mir-6938, mmu-mir-678, mmu-mir-708, mmu-mir-1907, mmu-mir-12188, mmu-mir-8102, mmu-mir-5615-1, mmu-mir-3069, mmu-mir-8109, mmu-mir-344-2, mmu-mir-1955, mmu-mir-1902, mmu-mir-6996, mmu-mir-7040, mmu-mir-1942,
mmu-mir-26a-2, mmu-mir-702, mmu-mir-7071, mmu-mir-5134, mmu-mir-7670, mmu-mir-21c, mmu-mir-7235, mmu-mir-106b, mmu-mir-1949, mmu-mir-1936, mmu-mir-6400, mmu-mir-12195, mmu-mir-1904, mmu-mir-802, mmu-mir-1b, mmu-mir-3064, mmu-mir-671, mmu-mir-7675, mmu-mir-298, mmu-mir-12179, mmu-mir-7055, mmu-mir-6966, mmu-mir-7001, mmu-mir-6403, mmu-mir-3113,
mmu-mir-7078, mmu-mir-7015, mmu-mir-1946b, mmu-mir-5121, mmu-mir-6954, mmu-mir-7044, mmu-mir-16-1, mmu-mir-339, mmu-mir-15a, mmu-mir-5103, mmu-mir-181b-1, mmu-mir-8105, mmu-mir-331, mmu-mir-6402, mmu-mir-7661, mmu-mir-8107, mmu-mir-760, mmu-mir-1956, mmu-mir-6909, mmu-mir-6345, mmu-mir-484, mmu-mir-6900, mmu-mir-6915, mmu-mir-1948, mmu-mir-874,
mmu-mir-7578, mmu-mir-124b, mmu-mir-181a-1, mmu-mir-6948, mmu-mir-5126, mmu-mir-6769b, mmu-mir-6397, mmu-mir-7037, mmu-mir-7663, mmu-mir-1231, mmu-mir-7656, mmu-mir-6941, mmu-mir-486b, mmu-mir-7088, mmu-mir-5116, mmu-mir-5104b, mmu-mir-7065, mmu-mir-101b, mmu-mir-28c, mmu-mir-7023, mmu-mir-7046, mmu-mir-7033, mmu-mir-6943, mmu-mir-8120, mmu-mir-1903,
mmu-mir-26b, mmu-mir-7226, mmu-mir-762, mmu-mir-7a-1, mmu-mir-3083b, mmu-mir-2861, mmu-mir-7021, mmu-mir-5623, mmu-mir-5112, mmu-mir-6913, mmu-mir-7117, mmu-mir-15b, mmu-mir-3097, mmu-let-7c-1, mmu-mir-8093, mmu-mir-6917, mmu-mir-125b-1, mmu-mir-7030, mmu-mir-6407, mmu-mir-344d-2, mmu-mir-5618, mmu-mir-3062, mmu-mir-503, mmu-mir-7047, mmu-mir-6353,
mmu-mir-1198, mmu-mir-8098, mmu-mir-6968, mmu-mir-7008, mmu-mir-5615-2, mmu-mir-6958, mmu-mir-1932, mmu-mir-3094, mmu-mir-7049, mmu-mir-16-2, mmu-mir-7080, mmu-mir-7651, mmu-mir-6998, mmu-mir-12180, mmu-mir-3095, mmu-mir-491, mmu-mir-6950, mmu-mir-7000, mmu-mir-7212, mmu-mir-1927, mmu-mir-7671, mmu-mir-5132, mmu-mir-7680, mmu-mir-3473d, mmu-mir-7005,
mmu-mir-30c-1, mmu-mir-8116, mmu-mir-6962, mmu-mir-8114, mmu-mir-7029, mmu-mir-7658, mmu-mir-1191b, mmu-mir-1983, mmu-mir-7003, mmu-mir-7070, mmu-mir-133b, mmu-mir-338, mmu-mir-8106, mmu-mir-8097, mmu-mir-1a-1, mmu-mir-1291, mmu-mir-6904, mmu-mir-12203, mmu-mir-3086, mmu-mir-12182, mmu-mir-6908, mmu-mir-8100, mmu-mir-694, mmu-mir-8111, mmu-mir-7054,
mmu-mir-3073b, mmu-mir-27b, mmu-mir-6919, mmu-mir-759, mmu-mir-7079, mmu-mir-1928, mmu-mir-700, mmu-mir-6964, mmu-mir-8113, mmu-mir-98, mmu-mir-138-2, mmu-mir-1970b, mmu-mir-7672, mmu-mir-3473b, mmu-mir-5619, mmu-mir-145a, mmu-mir-6912, mmu-mir-1950, mmu-mir-219a-1, mmu-mir-7688, mmu-mir-12186, mmu-mir-3961, mmu-mir-7059, mmu-mir-6937, mmu-mir-6971,
mmu-mir-7009, mmu-mir-6999, mmu-mir-181d, mmu-mir-706, mmu-mir-1896, mmu-mir-721, mmu-mir-6902, mmu-mir-1901, mmu-mir-324, mmu-mir-193a, mmu-mir-692-2, mmu-mir-872, mmu-mir-7062, mmu-mir-7243, mmu-mir-126a, mmu-mir-344h-1, mmu-mir-6905, mmu-mir-6945, mmu-mir-6957, mmu-mir-330, mmu-mir-6992, mmu-mir-713, mmu-mir-140, mmu-mir-7227, mmu-let-7g,
mmu-mir-1934, mmu-mir-6936, mmu-mir-196b, mmu-mir-6986, mmu-mir-320, mmu-mir-5129, mmu-mir-185, mmu-mir-6387, mmu-mir-7090, mmu-let-7e, mmu-mir-7685, mmu-mir-7092, mmu-mir-7678, mmu-mir-194-2, mmu-mir-137, mmu-mir-103-1, mmu-mir-7676-1, mmu-mir-3102, mmu-mir-7b, mmu-mir-3087, mmu-mir-7115, mmu-mir-33, mmu-mir-8094, mmu-mir-546, mmu-mir-3112,
mmu-mir-344c, mmu-mir-7069, mmu-mir-1843a, mmu-mir-6352, mmu-mir-425, mmu-mir-32, mmu-mir-7240, mmu-mir-674, mmu-mir-6967-2, mmu-mir-6973a, mmu-mir-9718, mmu-mir-7664, mmu-mir-6956, mmu-mir-6369, mmu-mir-1839, mmu-mir-6540, mmu-mir-6923, mmu-mir-6541, mmu-mir-196a-2, mmu-mir-190a, mmu-mir-6351, mmu-mir-6933, mmu-mir-3104, mmu-mir-3057, mmu-mir-92a-2,
mmu-mir-133a-1, mmu-mir-7012, mmu-mir-7045, mmu-mir-3101, mmu-mir-210, mmu-mir-5627, mmu-mir-6920, mmu-mir-93, mmu-mir-707, mmu-mir-7085, mmu-mir-5136, mmu-mir-143, mmu-mir-3066, mmu-mir-6371, mmu-mir-142a, mmu-mir-5620, mmu-mir-3960, mmu-mir-7689, mmu-mir-30a, mmu-mir-3618, mmu-mir-6995, mmu-mir-6987, mmu-mir-7681, mmu-mir-711, mmu-mir-6546,
mmu-mir-3473e, mmu-mir-6928, mmu-mir-6367, mmu-let-7b, mmu-mir-12197, mmu-mir-99b, mmu-mir-129-1, mmu-mir-8112, mmu-mir-1970c, mmu-mir-1951, mmu-mir-681, mmu-mir-691, mmu-mir-7022, mmu-mir-6910, mmu-mir-3154, mmu-mir-345, mmu-mir-5098, mmu-mir-6914, mmu-mir-199b, mmu-mir-7028, mmu-mir-199a-2, mmu-mir-12200, mmu-mir-5710, mmu-mir-7061, mmu-mir-186,
mmu-mir-686, mmu-mir-1963, mmu-mir-103-2, mmu-mir-6988, mmu-mir-7020, mmu-mir-18b, mmu-mir-5101, mmu-mir-466q, mmu-mir-207, mmu-mir-687, mmu-mir-9-3, mmu-mir-1981, mmu-mir-6979, mmu-mir-1966, mmu-mir-8115, mmu-mir-3073a, mmu-mir-153, mmu-mir-5128, mmu-mir-106a, mmu-let-7f-2, mmu-mir-7682, mmu-mir-1190, mmu-mir-664, mmu-mir-6953, mmu-mir-190b,
mmu-mir-150, mmu-mir-1961, mmu-mir-3108, mmu-mir-12185, mmu-mir-455, mmu-mir-6366, mmu-mir-7018, mmu-mir-5099, mmu-mir-125a, mmu-mir-7024, mmu-mir-744, mmu-mir-10b, mmu-let-7i
